Transcription factor: SKIL (SKI like proto-oncogene)
Species: Homo sapiens
Database: TFLink, small- and large-scale evidence

Targets (1654):
AAGAB, ABCA6, ABCB10, ABCC1, ABHD16A, ABHD2, ACAP3, ACHE, ACKR3, ACOT8, ACP2, ACTR3, ACYP1, ADAM10, ADAM12, ADAM18, ADAP2, ADARB1, ADCY7, ADGRV1, ADNP, ADORA2A, ADPRS, ADRM1, ADSS1,
AGRN, AHCTF1, AHCYL2, AHDC1, AHSA2P, AIMP1, AIMP2, AJUBA, AK2, AK4, AKAP19, AKAP8L, AKIRIN1, AKNA, AKR1B15, AKT1S1, ALDH4A1, ALG10B, ALG2, ALG8, ALG9, ALMS1, AMER1, AMN1, ANG,
ANKLE2, ANKMY2, ANKRA2, ANKRD11, ANKRD12, ANKRD13A, ANKRD16, ANKRD31, ANKRD36, ANKRD36C, ANKRD37, ANKRD46, ANKRD9, ANKZF1, ANP32E, ANPEP, AP1G1, AP2A2, AP2S1, AP3B2, AP3M2, AP4M1, APBA2, APBA3, APBB1,
APOBEC3D, APOL4, AQP10, ARAF, ARFGAP1, ARHGAP1, ARHGAP11B, ARHGAP17, ARHGAP22, ARHGAP45, ARHGEF10, ARHGEF11, ARHGEF16, ARHGEF40, ARID1A, ARID1B, ARID2, ARID5A, ARID5B, ARL1, ARL2, ARL2-SNX15, ARL5B, ARL6IP5, ARMC10,
ARMH3, ARMH4, ARNT, ARPC4, ARPC4-TTLL3, ARPP19, ARRDC3, ARSB, ARTN, ASAH1, ASB6, ASF1A, ASH1L, ASIC4, ASPSCR1, ASTN2, ATAD2, ATF6, ATF7, ATF7-NPFF, ATF7IP2, ATG101, ATG13, ATG4B, ATG9A,
ATL1, ATMIN, ATP13A1, ATP2C1, ATP5F1B, ATP5F1D, ATP6V0C, ATP6V1A, ATP8A1, ATPSCKMT, ATR, ATRIP, ATXN2L, AUTS2, B3GALT4, B3GALT6, B4GAT1, BAG5, BAIAP2L1, BAMBI, BARHL1, BAZ1B, BAZ2A, BBC3, BBLN,
BCAP29, BCCIP, BCKDK, BCL2L13, BCL6, BFSP2, BICD1, BICDL1, BIRC3, BLCAP, BLTP3A, BMF, BOD1L1, BRD3OS, BRD9, BRIX1, BRPF1, BRWD1, BTG2, BUB1, BUD13, BZW1, BZW2, C11orf24, C11orf68,
C12orf42, C17orf75, C19orf25, C19orf48P, C19orf53, C1orf159, C21orf91, C2orf42, C2orf69, C3orf86P, C6orf52, C6orf62, C7orf25, C8orf82, C9, CA11, CACNA1A, CALM1, CALM2, CALM3, CAMK2D, CAND1, CASTOR3P, CBFA2T2, CBFB,
CBL, CBLN1, CBX3, CBX4, CBY1, CCAR2, CCDC107, CCDC47, CCDC59, CCDC6, CCDC7, CCDC77, CCDC85A, CCDC85C, CCDC88A, CCDC88B, CCDC92, CCDC97, CCNB3, CCNE1, CCNI, CCNL1, CCNT2, CCT3, CCT5,
CD24, CD37, CD55, CD69, CD82, CD8A, CDC25B, CDC42BPA, CDC42SE1, CDC45, CDC73, CDCA2, CDCA3, CDIP1, CDIPT, CDK12, CDK4, CDK5R1, CDKAL1, CDKL3, CDKN2C, CDON, CEACAM7, CEBPA, CELF1,
CELF3, CENPE, CENPF, CENPK, CENPN, CENPP, CENPS, CENPS-CORT, CEP128, CEP164, CEP44, CEP95, CFAP20, CFAP221, CFAP410, CFAP96, CFAP97, CFL1, CFLAR, CGB2, CGB7, CGGBP1, CHAF1A, CHMP1B, CHMP3,
CHMP6, CHMP7, CHPF, CHST11, CHST12, CHSY1, CISH, CKB, CLCNKB, CLEC17A, CLIC5, CLN3, CLN6, CLPP, CLTB, CMC2, CMSS1, CNN2, CNOT10, CNOT11, COA1, COA8, COMMD6, COPS4, COPS8,
COQ2, CORO1A, CORO6, COX5A, CPAP, CPEB4, CPLANE2, CPLX1, CPNE2, CPSF2, CPSF4, CPT1B, CRACR2B, CRADD, CREB3L3, CREBRF, CREG1, CREM, CRK, CRLF2, CSMD1, CSNK1G2, CSNK2A1, CSTF2T, CTCF,
CTNNB1, CTSA, CTTN, CTTNBP2, CTU2, CUL1, CUTA, CWC27, CWF19L1, CXCR3, CXXC5, CYP17A1, CYP20A1, CYP51A1, CYS1, CYTH2, DAB1, DAB2, DAO, DAP3, DAPK2, DCAF5, DCBLD2, DCLRE1A, DCP1B,
DCTD, DCTN4, DCTN6, DCUN1D2, DCUN1D3, DCUN1D4, DDHD2, DDIT4, DDX18, DDX42, DDX5, DDX51, DDX59, DENND4A, DEPDC1, DERL2, DESI1, DGAT2, DGKQ, DHPS, DHRS12, DHRS13, DHRSX, DHTKD1, DHX30,
DIP2C, DIS3L, DISP3, DIXDC1, DLC1, DLST, DMGDH, DNAAF1, DNAAF10, DNAAF3, DNAH14, DNAJB1, DNAJB2, DNAJB6, DNAJC2, DNAJC6, DNASE1, DNM1, DNM2, DNMT1, DNPH1, DOC2A, DOHH, DPM1, DPP9,
DPY19L1, DRAM1, DRAP1, DRC10, DRC3, DRC9, DUSP1, DUSP16, DUT, DVL1, DYNLL1, DYRK1A, DYRK3, EARS2, EED, EEF1D, EFCAB7, EFNA4, EFNA5, EGLN2, EGLN3, EGR2, EI24, EIF2AK3, EIF2D,
EIF2S3, EIF3B, EIF3F, EIF4A2, EIF4ENIF1, EIF4H, ELF1, ELK4, ELL2, ELL3, ELMO2, ELOVL1, ELOVL6, EMC10, EMC4, ENAM, ENO3, EP400, EPC2, EPDR1, EPS15, EPS8L2, ERCC1, ERI2, ERI3,
ESCO1, ESYT1, ETV2, EVI5L, EWSR1, EXOC2, EXOC3L1, EXOC7, EXOSC10, EXOSC3, EXTL3, FAAP20, FAF1, FAM110A, FAM111A, FAM117A, FAM156A, FAM168B, FAM177A1, FAM184A, FAM222A, FAM227A, FAM241B, FAM53A, FAM78A,
FBH1, FBRS, FBXL13, FBXL16, FBXO24, FBXO25, FBXO33, FBXO34, FBXO44, FBXO8, FBXW7, FCER2, FCHO1, FCHSD2, FCSK, FERRY3, FGD6, FGFR2, FHIP2B, FKBP5, FKBP8, FLAD1, FLCN, FLI1, FLT3LG,
FOS, FOXA1, FOXK2, FRA10AC1, FRG1, FRMD6, FRYL, FSD1L, FSD2, FSTL3, FUS, FXR2, G3BP1, GAB1, GAB2, GABARAP, GABPB2, GALNT2, GAREM1, GARIN5A, GATAD2A, GBA1, GBP4, GCGR, GCLM,
GCN1, GCNT1, GDF15, GDI1, GET3, GET4, GFI1B, GGA2, GGA3, GIPC1, GLCCI1, GLI1, GMDS, GNA13, GNB1, GNB2, GNG4, GNL3L, GNPTG, GOLGA3, GOLGA8A, GORASP1, GORASP2, GPALPP1, GPAT4,
GPATCH2, GPBP1, GPHRA, GPNMB, GPR107, GPR108, GPR132, GPR141, GPR146, GPR18, GRHL3, GRSF1, GSDMD, GSTP1, GTF2A1, GTF2H4, GZF1, H1-10, H2AC11, H2AC14, H2AX, H2AZ2, H2BC13, H2BC14, H4C1,
HABP4, HARBI1, HAUS8, HDAC2, HDAC5, HDAC6, HDGFL2, HECW2, HEMK1, HERPUD2, HEXIM1, HEYL, HIBADH, HIF1A, HINT3, HIP1, HIVEP3, HLA-DMB, HMBOX1, HMBS, HMGA1, HMGB1, HMGN1, HMGN2, HNRNPA2B1,
HNRNPC, HNRNPF, HNRNPUL1, HOOK2, HPN, HS6ST1, HSD17B14, HSDL1, HSF4, HSPB1, HSPD1, HSPE1, HSPE1-MOB4, HTR5A, HYAL2, HYCC2, IBA57, ICMT, ID2, IDUA, IFI44L, IFT27, IFT38, IFT52, IGF1R,
IGHM, IKZF4, IL13RA1, IL16, IL1R1, IL21R, IL40, IL4I1, IL9R, ILF3, ILKAP, INAVA, INO80, INPP5A, INSIG1, INTS1, INTS10, INTS5, INTS9, INTU, IPO13, IPO9, IQCH, IQUB, IRAG2,
IRF2BP2, ISG20, ISLR2, ISY1, ITGB3BP, ITGB7, ITIH1, ITSN2, IVD, IVNS1ABP, JAG2, JMJD1C, JMY, JPT2, JRK, KANSL1, KANSL3, KAT14, KAT5, KAT6B, KATNB1, KATNBL1, KBTBD2, KBTBD4, KCNAB2,
KCNB1, KCNC3, KCNH1, KCNH2, KCNT1, KCTD1, KCTD10, KCTD18, KCTD20, KCTD9, KDM1A, KDM3A, KDM4B, KDM5A, KDM5C, KDM7A, KEAP1, KHSRP, KIAA1328, KIF13A, KIF26B, KIF2A, KIF9, KLF11, KLF13,
KLHDC10, KLHDC2, KLHDC8B, KLHDC9, KLHL18, KLK2, KLLN, KMT2A, KMT5B, KPTN, KRABD3, KRAS, KRT8, KTN1, LAIR1, LAMP1, LANCL2, LARP4, LDLRAD4, LEO1, LGALS14, LGALS3BP, LIN54, LIN7B, LIN9,
LMAN2, LMBR1, LMBR1L, LMNA, LMNB2, LPCAT3, LPGAT1, LRCH4, LRIG1, LRP12, LRP2BP, LRP3, LRP6, LRPPRC, LRRC41, LRRC71, LSG1, LSM12, LSP1, LSR, LTA4H, LTBP3, LTBP4, LUC7L, LY9,
LYL1, LYPLAL1, LYRM1, LZTFL1, MACROH2A1, MAD1L1, MADCAM1, MADD, MAF1, MAIP1, MAML3, MAN2A1, MANF, MAOA, MAP2K2, MAP2K3, MAP3K20, MAP3K4, MAP4K4, MAP4K5, MAPK1, MAPK6, MAPK8IP3, MAPKAPK3, MAPKAPK5,
MARCHF2, MARCHF9, MAST1, MAT2A, MBOAT2, MBTD1, MCM5, MCM7, MCM9, MCRIP2, MDC1, MDK, MDM2, MED13, MED16, MEF2A, MEF2C, MEIS2, MEMO1, METTL25, METTL26, MEX3B, MGAT1, MGRN1, MIA2,
MICAL1, MICAL3, MICOS10, MICOS10-NBL1, MICU2, MIPOL1, MIS12, MIS18BP1, MISO1, MLEC, MLF1, MNT, MNX1, MOB3A, MOB4, MOCS3, MORN1, MPDZ, MPLKIP, MRPL13, MRPL38, MRPL39, MRPL44, MRPL46, MRPL54,
MRPS11, MRPS23, MRPS7, MRTFA, MSL3, MST1R, MTBP, MTCH1, MTCL2, MTERF3, MTG1, MTHFD1L, MTIF2, MTMR12, MTMR14, MTO1, MTPAP, MTX2, MYADM, MYL11, MYL12A, MYL12B, MYNN, MYO15B, MYO16,
MYO9A, MYO9B, NAA50, NAB2, NACC1, NAIF1, NAPEPLD, NAT10, NAV2, NBPF15, NBPF9, NCLN, NCOA3, NDC1, NDRG1, NDST2, NDUFA11, NDUFAB1, NDUFAF1, NDUFAF8, NDUFB1, NDUFB3, NDUFS3, NDUFS7, NECAB3,
NECTIN1, NEK6, NEMP1, NEMP2, NEU4, NEURL2, NFAT5, NFATC1, NFE2, NFIC, NFKB2, NFKBIA, NHLRC2, NIF3L1, NKAIN4, NKAPD1, NLK, NMT2, NMUR1, NOC4L, NOL8, NOP10, NOTCH1, NOTCH2NLA, NOTUM,
NPTXR, NR1D2, NR1H3, NR2C2, NR2F6, NR6A1, NRF1, NSD2, NSG2, NSMAF, NSMCE3, NSUN4, NSUN6, NTMT1, NUBP1, NUDT3, NUDT9, NUF2, NUFIP1, NUMB, NUP54, NUP85, NUTF2, NUTM1, NXF1,
NXT2, NYAP1, OASL, OBSCN-AS1, OCEL1, ODF2, OGT, OLA1, OLFM2, OMA1, ORAI1, OSBPL9, OTUD4, OTUD5, OXR1, PABPN1, PADI1, PAFAH1B1, PAK1, PAK1IP1, PANK3, PARD6B, PARP1, PARP12, PARVB,
PATZ1, PAXBP1, PAXIP1, PAXX, PCBD2, PCBP2, PCED1B, PCNX2, PCOLCE, PCSK7, PCSK9, PCTP, PDCD1, PDE2A, PDE4A, PDP1, PDXDC1, PDXK, PEAK1, PELI3, PER3, PET100, PET117, PEX1, PEX13,
PEX39, PFDN4, PFKFB3, PGD, PHF19, PHF24, PHLPP2, PHPT1, PHRF1, PHTF2, PI4KA, PICALM, PICK1, PIEZO1, PIGP, PIGT, PIGZ, PIH1D2, PIK3AP1, PIK3CB, PIK3IP1, PIK3R1, PIK3R3, PIM1, PIM3,
PIP4K2B, PIP5K1B, PIP5KL1, PIPOX, PITX1, PKIA, PKN3, PKNOX1, PLCG1, PLEC, PLEKHA1, PLEKHB2, PLEKHG1, PLEKHG2, PLEKHG4, PLEKHG5, PLEKHJ1, PLLP, PLXDC1, PLXNB2, PMEL, PMEPA1, PMS2, PMVK, PNN,
PNO1, PNPLA7, POC1B, POC1B-GALNT4, POGK, POGZ, POLR1A, POLR1G, POLR2A, POLR2J3, POLR3E, POM121, POMZP3, POP4, POR, PPEF1, PPFIA1, PPFIA3, PPFIBP2, PPIA, PPIL3, PPM1A, PPM1F, PPM1H, PPM1L,
PPP1CA, PPP1R13L, PPP1R37, PPP1R9B, PPP2R3B, PPP3CA, PPP3R1, PPP5D1P, PPP6C, PPP6R3, PPWD1, PRAME, PRC1, PRDM1, PRDM10, PRDM4, PRDX2, PRDX5, PRELID3A, PRKAB2, PRKCH, PRKCI, PRMT1, PRMT3, PRMT5,
PRPSAP1, PRSS50, PSCA, PSEN2, PSIP1, PSMA7, PSMB9, PSMC2, PSMC3, PSMC3IP, PSMD13, PSMD3, PSTK, PTCD1, PTCD3, PTDSS1, PTEN, PTK2, PTMA, PTOV1, PTPA, PTPDC1, PTPN18, PUM3, PURB,
PUS10, PUSL1, PWWP2A, PXK, PXT1, PYGO2, QRICH1, QSER1, RAB11A, RAB11FIP3, RAB28, RAB30, RAB33A, RAB39A, RAB3A, RAB4B, RAB5B, RAB6A, RAD1, RAD51AP1, RAD9A, RAI1, RAI14, RALGDS, RANBP9,
RAP2A, RARA, RBBP5, RBM38, RBM48, RBM6, RBPJ, RCAN1, RCC1L, RCE1, RCL1, RCOR1, RDX, RECQL5, RELN, RELT, REPIN1, RER1, RERE, REV1, REV3L, REXO1, REXO4, RFLNA, RFX1,
RFX2, RFX7, RGS1, RGS3, RGS5, RHBDD3, RHBDF1, RHBDF2, RHBDL3, RHOBTB3, RHOC, RHOH, RHOT2, RHPN2, RIN1, RIN3, RIPK2, RLIM, RMI2, RMND5A, RNASE4, RNASEK, RNASEK-C17orf49, RNF103, RNF11,
RNF135, RNF166, RNF168, RNF185, RNF213, RNF214, RNF216, RNF217, RNF32, RNF38, RNFT1, RNFT2, RNPS1, ROBO1, RPL10A, RPL21, RPL22, RPL27, RPL35A, RPL37, RPL41, RPRD1B, RPS14, RPS18, RPS24,
RPS26, RPS27L, RPS29, RPS3A, RPS6KA1, RPS7, RRAGB, RRAGC, RRAS2, RRM2B, RSAD1, RSRC1, RTN4R, RTTN, RUNX1, RUSC2, RWDD1, S100A11, SAAL1, SACM1L, SAE1, SAMD11, SAMD4B, SAR1B, SARAF,
SART3, SAXO5, SAYSD1, SBNO1, SCAF8, SCAND3, SCRIB, SDF4, SEC16A, SEC22A, SEC22B, SEC24B, SEC31A, SEC61B, SELENOS, SELENOW, SEMA6A, SEMA7A, SEPHS1, SEPTIN2, SEPTIN5, SEPTIN6, SERPINB1, SESN3, SET,
SETD1A, SETD5, SF3A2, SF3A3, SFSWAP, SGMS1, SGO2, SGPL1, SH2B1, SH3BP5, SHARPIN, SHB, SHOX2, SIGLEC14, SIGLEC5, SIK2, SIPA1, SIPA1L1, SIRT1, SIRT3, SKIL, SLC12A8, SLC1A4, SLC25A22, SLC25A25,
SLC25A4, SLC25A42, SLC25A45, SLC25A46, SLC25A6, SLC26A11, SLC29A1, SLC2A5, SLC2A8, SLC2A9, SLC35E2A, SLC35E2B, SLC35F2, SLC35H1, SLC38A2, SLC44A1, SLC4A1AP, SLC9A1, SLC9A6, SLC9D1, SLK, SLX4, SMAD3, SMAD6, SMAD7,
SMARCA2, SMARCAD1, SMARCD2, SMARCD3, SMARCE1, SMC3, SMG6, SMG8, SMURF2, SMYD2, SNAP29, SNRNP35, SNRPE, SNX12, SNX19, SNX25, SNX8, SOCS2, SP1, SP2, SPATA17, SPATA4, SPATS2, SPCS2, SPG7,
SPHK1, SPIDR, SPIN2B, SPIRE2, SPOPL, SPPL3, SPRED2, SPRING, SPRYD4, SPTSSA, SRA1, SRCIN1, SREBF1, SREK1IP1, SRF, SRFBP1, SRPK2, SRRM1, SRSF9, SS18, SS18L1, SSH1, ST20, ST6GAL1, ST7,
STAG3, STAM2, STEEP1, STIM2, STK10, STK25, STK35, STKLD1, STPG1, STT3A, STX11, SUGCT, SUMO3, SUPT7L, SUPV3L1, SURF4, SYN1, SYNE2, SYT7, TACSTD2, TADA3, TAF15, TALDO1, TAMALIN, TANGO2,
TAP1, TAP2, TARDBP, TARS2, TARS3, TASL, TAX1BP1, TBC1D10B, TBC1D13, TBC1D17, TBC1D2, TBC1D24, TBC1D4, TBC1D8, TBCK, TBL3, TCAF1, TCEAL1, TCERG1, TCF3, TCF4, TCF7, TCHP, TCP11L2, TEAD1,
TECPR1, TENT2, TENT4A, TEPSIN, TET3, TEX10, TEX2, TEX9, TFAP2A, TFDP1, TFEB, TFRC, TG, TGM5, THADA, THAP4, THAP9, THEM6, TIA1, TIGD5, TIMM13, TIPE1, TJP3, TK2, TLCD2,
TLCD4, TLCD4-RWDD3, TLR1, TLR5, TMA16, TMBIM1, TMC7, TMCC1, TMEM117, TMEM121, TMEM156, TMEM160, TMEM198, TMEM219, TMEM243, TMEM248, TMEM250, TMEM259, TMEM260, TMEM37, TMEM60, TMEM87B, TMEM91, TMT1B, TNC,
TNFAIP3, TNFRSF10B, TNFRSF13C, TNFRSF17, TNFRSF1B, TNFSF14, TNIP2, TNNT1, TNPO1, TNRC6A, TOM1L2, TOP2A, TOP2B, TOR1AIP1, TOR1B, TPBG, TPGS2, TPM1, TPRN, TPT1, TRAF2, TRAM2, TRAPPC10, TRAPPC5, TREX1,
TRGV3, TRIB1, TRIB3, TRIM11, TRIM13, TRIM32, TRIM44, TRIM69, TRIP10, TRIP13, TRIP4, TRMT1, TRMT112, TRPC4AP, TSACC, TSC1, TSC22D1, TSC22D3, TSHZ1, TSKU, TSNARE1, TSR3, TTC22, TTLL7, TUBB2A,
TWSG1, TXNIP, TYW5, U2SURP, UACA, UBA1, UBALD2, UBB, UBE2A, UBE2B, UBE2I, UBE2O, UBE2V2, UBE2Z, UBE3B, UBFD1, UBIAD1, UBL4A, UBTF, UCHL3, UFD1, UFSP2, UGCG, UIMC1, ULK4,
UPK3BL1, UPP1, UQCC6, UQCRC2, UQCRH, UROS, USF1, USP14, USP22, USP42, USP5, USP9X, USPL1, UTP15, UTP18, UTP3, VARS1, VARS2, VAT1, VCP, VDAC1, VDAC2, VDR, VEZT, VMAC,
VMP1, VNN2, VPS13B, VPS37B, VPS37D, VPS51, VPS52, VSIG10L, VTI1A, VWA7, WASF2, WASHC2C, WASL, WBP4, WDFY4, WDR36, WDR6, WDR83, WDR83OS, WDTC1, WIPF1, WNT10A, WRAP53, WRNIP1, WSCD2,
WWOX, XAB2, XKR9, XPO7, XRRA1, XXYLT1, XYLB, YJU2, YJU2B, YPEL1, YPEL5, YTHDF2, YY1AP1, ZBTB20, ZBTB21, ZBTB35, ZBTB4, ZBTB45, ZC2HC1A, ZC2HC1C, ZC3H12A, ZC3H3, ZC3H6, ZCCHC2, ZCCHC24,
ZDHHC2, ZDHHC6, ZER1, ZFAND3, ZFP64, ZFR, ZFX, ZFYVE9, ZKSCAN2, ZMAT1, ZMIZ2, ZMPSTE24, ZNF10, ZNF141, ZNF143, ZNF148, ZNF165, ZNF212, ZNF219, ZNF223, ZNF282, ZNF300, ZNF335, ZNF354A, ZNF391,
ZNF395, ZNF408, ZNF488, ZNF513, ZNF521, ZNF580, ZNF581, ZNF609, ZNF639, ZNF654, ZNF664, ZNF687, ZNF689, ZNF697, ZNF710, ZNF76, ZNF77, ZNF775, ZNF778, ZNF786, ZNF821, ZNF836, ZNF839, ZNF84, ZNF891,
ZNRF1, ZSWIM1, ZSWIM3, ZXDC
